# cholesterol transport

Organism: Sus scrofa
Source: Gene Ontology annotations
Aspect: biological process
Evidence codes: IBA biological aspect of ancestor; IEA electronic annotation; ISS sequence or structural similarity

The directed movement of cholesterol, cholest-5-en-3-beta-ol, into, out of or within a cell, or between cells, by means of some agent such as a transporter or pore.

Genes annotated directly (7):
- APOB (apolipoprotein B): involved in, IBA; IEA
- PPP1R1B (protein phosphatase 1 regulatory inhibitor subunit 1B): involved in, IBA; IEA
- MSR1 (macrophage scavenger receptor 1): involved in, IEA
- NPC1 (NPC intracellular cholesterol transporter 1): involved in, IEA; ISS
- VAPB (VAMP associated protein B and C): involved in, IEA
- NPC1L1 (NPC1 like intracellular cholesterol transporter 1): involved in, IEA
- NPC2 (NPC intracellular cholesterol transporter 2): involved in, ISS

Further genes annotated to more specific terms (41):
- ABCA1 (ATP binding cassette subfamily A member 1)
- VPS54 (VPS54 subunit of GARP complex)
- ABCA7 (ATP binding cassette subfamily A member 7)
- APOA5 (apolipoprotein A5)
- OSBP (oxysterol binding protein)
- TSKU (tsukushi, small leucine rich proteoglycan)
- LDLRAP1 (low density lipoprotein receptor adaptor protein 1)
- VPS4A (vacuolar protein sorting 4 homolog A)
- APOA4 (apolipoprotein A4)
- STAR (steroidogenic acute regulatory protein)
- LDLR (low density lipoprotein receptor)
- TSPO2 (translocator protein 2)
- SCARB1 (scavenger receptor class B member 1)
- GRAMD1C (GRAM domain containing 1C)
- ABCG5 (ATP binding cassette subfamily G member 5)
- LCAT (lecithin-cholesterol acyltransferase)
- STARD5 (StAR related lipid transfer domain containing 5)
- ABCG1 (ATP binding cassette subfamily G member 1)
- ABCA5 (ATP binding cassette subfamily A member 5)
- STARD4 (StAR related lipid transfer domain containing 4)
- PIP4K2A (phosphatidylinositol-5-phosphate 4-kinase type 2 alpha)
- VPS53 (VPS53 subunit of GARP complex)
- RILP (Rab interacting lysosomal protein)
- LIPG (lipase G, endothelial type)
- CES1 (carboxylesterase 1)
- APOC3 (apolipoprotein C3)
- SERAC1 (serine active site containing 1)
- TPCN2 (two pore segment channel 2)
- APOM (apolipoprotein M)
- RAB11A (RAB11A, member RAS oncogene family)
- STX12 (syntaxin 12)
- DCTN1 (dynactin subunit 1)
- APOE (apolipoprotein E)
- SOAT1 (sterol O-acyltransferase 1)
- APOA1 (apolipoprotein A1)
- RELCH (RAB11 binding and LisH domain, coiled-coil and HEAT repeat containing)
- ABCG4 (ATP binding cassette subfamily G member 4)
- VPS51 (VPS51 subunit of GARP complex)
- GRAMD1B (GRAM domain containing 1B)
- OSBPL1A (oxysterol binding protein like 1A)
- SOAT2 (sterol O-acyltransferase 2)

Identifier: GO:0030301
Parent terms: is a sterol transport
Child terms with annotated genes: cholesterol transport involved in cholesterol storage (1); intracellular cholesterol transport (24); cholesterol efflux (19); reverse cholesterol transport (8); cholesterol import (3)
